Organism: Homo sapiens
Source: Harmonizome
Protein domains predicted for gene products based on sequence similarity to known domain signatures

## Carbohydrate kinase PfkB
Genes: ADK, KHK, PDXK, RBKS

## Rad9, Rad1, Hus1-interacting nuclear orphan protein 1
Genes: RHNO1

## Ribonuclease H2, subunit B
Genes: RNASEH2B

## T-cell surface antigen CD2
Genes: CD2

## Cytoplasmic protein NCK2
Genes: NCK2

## Solute carrier family 10 member 2
Genes: SLC10A2

## DNA helicase
Genes: PIF1

## Chaperone DnaK
Genes: HSPA9

## Solute carrier family 10 member 5
Genes: SLC10A5

## Proline dehydrogenase domain
Genes: PRODH, PRODH2

## CoA-binding
Genes: ACLY, SUCLG1

## Transforming acidic coiled-coil
Genes: TACC1, TACC2, TACC3

## K/Cl co-transporter 3
Genes: SLC12A6

## Nuclear pore protein POM121
Genes: POM121

## Proline-rich protein 15
Genes: PRR15, PRR15L

## Fibroblast growth factor 14
Genes: FGF14

## N-acetylglucosaminyl transferase component
Genes: PIGQ

## Osteopontin, conserved site
Genes: SPP1

## HAD-superfamily phosphatase, subfamily IIIC
Genes: MDP1

## SHC-transforming protein 1
Genes: SHC1

## Transmembrane protein FAM155
Genes: NALF1, NALF2

## HAD-superfamily hydrolase, subfamily IIA, CECR5
Genes: HDHD5

## Magnesium transporter protein 1
Genes: MAGT1, TUSC3

## Tight junction-associated protein 1
Genes: TJAP1

## Dihydroxyacetone phosphate acyltransferase
Genes: GNPAT

## Proline oxidase
Genes: PRODH, PRODH2

## DNA topoisomerase I, active site
Genes: TOP1, TOP1MT

## Involucrin, conserved site
Genes: IVL

## Meiosis-expressed gene 1 protein
Genes: MEIG1

## Cyclin-dependent kinase inhibitor 3
Genes: CDKN3


Collection: InterPro Predicted Protein Domain Annotations
